Organism: Pseudomonas syringae pv. tomato DC3000
Source: iModulonDB, dataset modulome
Method: independent component analysis of an RNA expression compendium
Expression variance explained: 0.60%

Member genes:
- soxG-2 (PSPTO_2449): sarcosine oxidase [Amino acid transport and metabolism]
- soxA-2 (PSPTO_2450): (2Fe-2S)-binding protein [Amino acid transport and metabolism]
- soxD-2 (PSPTO_2451): sarcosine oxidase subunit delta [Amino acid transport and metabolism]
- soxB-2 (PSPTO_2452): FAD-dependent oxidoreductase [Amino acid transport and metabolism]
- folD (PSPTO_2453): bifunctional methylenetetrahydrofolate dehydrogenase/methenyltetrahydrofolate cyclohydrolase FolD [Nucleotide transport and metabolism]
- purU (PSPTO_2454): formyltetrahydrofolate deformylase [Nucleotide transport and metabolism]
- PSPTO_3077: alkene reductase [Energy production and conversion]
- PSPTO_3078: nuclear transport factor 2 family protein [Function unknown]
- PSPTO_4204: amidase [Translation, ribosomal structure and biogenesis]

iModulon: Folate iModulon
Function: Tetrahydrofolate production: soxGADB, folD, purU
Category: Metabolism
